# ABC-type xenobiotic transporter activity

Organism: Canis lupus familiaris
Source: Gene Ontology annotations
Aspect: molecular function
Evidence codes: EXP inferred from experiment; IBA biological aspect of ancestor; IEA electronic annotation; ISS sequence or structural similarity

Catalysis of the reaction: ATP + H2O + xenobiotic(in) = ADP + phosphate + xenobiotic(out).

Genes annotated directly (6):
- ABCB11 (ATP binding cassette subfamily B member 11): enables, ISS; IEA
- ABCC13 (ATP binding cassette subfamily C member 13): enables, IBA
- ABCC3 (ATP binding cassette subfamily C member 3): enables, IEA; IBA
- ABCC2 (ATP binding cassette subfamily C member 2): enables, IEA; IBA
- ABCC10 (ATP binding cassette subfamily C member 10): enables, IEA; IBA
- ABCC1 (ATP binding cassette subfamily C member 1): enables, EXP PMID:12516967; IEA; IBA; ISS

Genes annotated directly: enables, IEA (8):
ABCA8, ABCB1, ABCB5, ABCC11, ABCC4, ABCC5, ABCG2, RALBP1

Identifier: GO:0008559
Synonyms: ATP-dependent xenobiotic transmembrane transporter activity; xenobiotic transmembrane transporting ATPase activity
Parent terms: is a xenobiotic transmembrane transporter activity; is a ABC-type transporter activity
